Organism: Canis lupus familiaris
Source: Gene Ontology annotations
Aspect: biological process
Evidence codes: IEA electronic annotation

Genes annotated directly (1):
- CLDN3 (claudin 3): involved in, IEA

GO term: negative regulation of phosphate transmembrane transport
Any process that stops, prevents, or reduces the frequency, rate or extent of phosphate transmembrane transport.
Identifier: GO:2000186
Synonyms: negative regulation of phosphate membrane transport
Parent terms: is a negative regulation of transmembrane transport; is a regulation of phosphate transmembrane transport
Regulates: negatively regulates phosphate ion transmembrane transport
